Organism: Homo sapiens
Source: Enrichr library lncHUB lncRNA Co-Expression
Set type: genes whose expression correlates most with the named gene across public RNA-seq samples
Resource: https://amp.pharm.mssm.edu/lnchub/

Genes (100):
AFF1, AK1, APLP2, ATP13A4, BBIP1, C16orf46, C16orf89, C22orf39, CACNA1I, CC2D2B, CLN5, CNNM2, CORO6, CPQ, CTSB, CYRIA, DRC11, DUOX1, DUOX2, DUOXA1, EFCAB13, ENTPD1, ENTREP1, EPOR, ESAM,
FBF1, FOXE1, FRMD3, FRMD4B, FSCN2, GAL3ST3, GNAS, GOLGA8A, GOLGA8B, GOLGA8S, GRIN2C, HHEX, HIRA, INPP5J, IYD, KCNAB1, KCNJ16, LCN12, LIPG, LMO3, LPCAT2, LRRC2, LRRK2, MUC15, MXRA7,
NALF2, NKX2-1, NPC2, NPNT, OTOS, PAX8, PBX3, PBXIP1, PCSK2, PDE8B, PEBP4, PEF1, PIWIL1, PLPP3, PRSS45P, RAPGEF3, RCBTB1, RGL3, RNF146, RSPH6A, RTL5, SCN4A, SERGEF, SFTA3, SLC25A29,
SLC25A38, SLC26A4, SLC26A7, SLC39A10, SLC4A5, SNX1, SNX5, ST3GAL1, ST3GAL5, ST6GAL2, TENM1, TG, TMEM215, TMEM243, TMEM50B, TPMT, TPO, TRMT9B, TSHR, UST, VAMP1, VEGFC, VSTM4, WDR41, WDR86

Set: LINC01755
